Organism: Sus scrofa
Source: miEAA, miRBase Seed family mature

microRNAs (1):
ssc-miR-9812-3p

microRNA set: GCUCUGU
